branchial arch mesenchyme
Mus musculus, Alliance of Genome Resources curated wild-type expression

Identifier: EMAPA:32755
Parent terms: is a embryo mesenchyme; part of branchial arch
Child terms with annotated genes: 1st branchial arch mesenchyme (194); 2nd branchial arch mesenchyme (105); 3rd branchial arch mesenchyme (44); 4th branchial arch mesenchyme (20); branchial arch mesenchyme derived from head mesoderm (21); branchial arch mesenchyme derived from neural crest (65); 6th branchial arch mesenchyme (5)
Aspect: anatomical structure

Genes expressed here (153):
- Rarg: (TS15, RNA in situ) PMID:10842077; (TS17, RNA in situ) PMID:10842077
- Ptpn12 (protein tyrosine phosphatase, non-receptor type 12): (TS14, RNA in situ) PMID:17070019
- Col2a1: (TS19, RNA in situ) PMID:9119111
- Vegfa: (TS17, RNA in situ) PMID:31754927
- Fgf10: (TS15, RNA in situ) PMID:37052590
- Kdr: (TS15, RNA in situ) PMID:11287193
- Fgf8: (TS15, RNA in situ) PMID:26284287; (TS15, RT-PCR) PMID:26284287
- Mapk1: (TS14, immunohistochemistry) PMID:24650709; (TS15, immunohistochemistry) PMID:26284287
- Foxp2: (TS19, RNA in situ) PMID:26969076
- Etl4: (TS17, knock-in reporter) PMID:9706697
- Mycn: (TS15, RNA in situ) PMID:8404543; (TS15, RNA in situ) PMID:10021345; 1 more
- Ccdc117: (TS15, RNA in situ) PMID:30742009; (TS15, RT-PCR) PMID:30742009
- Lrig2: (TS17, RNA in situ) PMID:18848646
- Mmp2: (TS17, RNA in situ) PMID:1373140
- Lrfn3: (TS17, RNA in situ) PMID:18848646
- Dab2: (TS15, RNA in situ) PMID:10779506
- Dll1 (delta like canonical Notch ligand 1): (TS19, RNA in situ) PMID:25220152
- Fgfr2: (TS15, RNA in situ) PMID:14517998
- Heyl: (TS15, RNA in situ) PMID:11044625
- Rarb: (TS15, RNA in situ) PMID:10842077
- Scx: (TS15, RNA in situ) PMID:17497702
- Scube3: (TS17, RNA in situ) PMID:17258941
- Etv5: (TS15, RNA in situ) PMID:11578874
- Rai14: (TS15, RNA in situ) PMID:11042181
- Emilin3: (TS17, RNA in situ) PMID:22334695
- Mest: (TS15, RNA in situ)
- Hand2: (TS15, RNA in situ) PMID:12648486; (TS18, RNA in situ) PMID:31422919
- Sema3c: (TS15, RNA in situ) PMID:12413905
- Lingo3: (TS17, RNA in situ) PMID:18297755
- Robo2: (TS17, RNA in situ) PMID:11520671
- Foxc1: (TS15, RNA in situ) PMID:12413905
- Hoxb2: (TS15, RNA in situ) PMID:7903601
- Matr3: (TS19, RNA in situ) PMID:25574029
- Dync1i2: (TS17, RNA in situ) PMID:10049579
- Emilin2: (TS17, RNA in situ) PMID:14996434; (TS13, RNA in situ) PMID:14996434
- Lhx6: (TS19, RNA in situ) PMID:26969076
- Twsg1: (TS14, RNA in situ) PMID:11420619
- Dlx5: (TS14, RNA in situ) PMID:7907794; (TS15, RNA in situ) PMID:8702182
- Casp3: (TS17, immunohistochemistry) PMID:23351706
- Lingo1: (TS17, RNA in situ) PMID:18848646
- Dach1: (TS17, RNA in situ) PMID:10502109
- Gm12829: (TS13, RNA in situ) PMID:31784461; (TS12, RNA in situ) PMID:31784461; 1 more
- Crebbp (CREB binding protein): (TS15, RNA in situ) PMID:19598128
- Wnt11: (TS19, RNA in situ) PMID:18364260
- Pax3: (TS15, immunohistochemistry) PMID:18538758
- Lrig3: (TS17, RNA in situ) PMID:18848646
- Mkx: (TS15, RNA in situ) PMID:16824806
- Frzb: (TS13, RNA in situ) PMID:9671940
- Glis1: (TS17, RNA in situ) PMID:12042312
- Plxna2: (TS19, RNA in situ) PMID:15951419
- Sox9: (TS19, RNA in situ) PMID:9119111
- Dkk1: (TS16, RNA in situ) PMID:10495270
- Hira: (TS15, RNA in situ) PMID:9063745
- Smad1: (TS15, immunohistochemistry) PMID:26284287
- Tbx1: (TS14, RNA in situ) PMID:18328475; (TS17, knock-in reporter) PMID:16284121; 11 more
- Des: (TS19, immunohistochemistry) PMID:25220152
- Nkx2-6: (TS14, RNA in situ) PMID:9545560; (TS15, RNA in situ) PMID:9545560; 2 more
- Dusp6: (TS15, RNA in situ) PMID:12128234
- Hoxb1: (TS15, knock-in reporter) PMID:26284287; (TS13, RNA in situ) PMID:1983472
- Pbx1: (TS15, immunohistochemistry) PMID:18849531; (TS17, immunohistochemistry) PMID:11118899
- Bhlhe40: (TS15, RT-PCR) PMID:25336743
- Nbl1: (TS17, RNA in situ) PMID:9831647
- Rspo2: (TS19, RNA in situ) PMID:24616052
- Sim2: (TS17, RNA in situ) PMID:8812055
- Rbp1: (TS14, immunohistochemistry) PMID:8392461; (TS16, immunohistochemistry) PMID:8392461
- Sumo1: (TS15, immunohistochemistry) PMID:21931855
- Tbx3: (TS15, RNA in situ) PMID:8853987
- Wnt5a: (TS19, RNA in situ) PMID:18364260
- Zbtb16: (TS15, RNA in situ) PMID:7623123; (TS17, RNA in situ) PMID:7623123
- Ntrk1: (TS17, RNA in situ) PMID:18848646
- Twist1: (TS17, RNA in situ) PMID:12086465
- Ptch1: (TS15, RNA in situ) PMID:15680353; (TS19, RNA in situ) PMID:23351706
- Amer1: (TS17, RNA in situ) PMID:20503382; (TS15, RNA in situ) PMID:20503382
- Hopx (HOP homeobox): (TS14, RNA in situ) PMID:18328475; (TS13, RNA in situ) PMID:18328475
- Tfap2a: (TS15, immunohistochemistry) PMID:20807571
- Myod1: (TS17, RNA in situ) PMID:15385444
- Map3k5: (TS19, RNA in situ) PMID:17602894; (TS17, RNA in situ) PMID:17602894; 1 more
- Emilin1: (TS19, RNA in situ) PMID:12475644
- Lrrc4b: (TS17, RNA in situ) PMID:18848646
- Enpp2: (TS17, RNA in situ) PMID:17366625
- Sumo2: (TS15, immunohistochemistry) PMID:21931855
- Lhx8: (TS19, RNA in situ) PMID:26969076
- Ednra: (TS15, RNA in situ) PMID:15664398
- Pitx2: (TS15, RNA in situ) PMID:12397115; (TS17, RNA in situ) PMID:12397115; 1 more
- Htr2c (5-hydroxytryptamine (serotonin) receptor 2C): (TS19, immunohistochemistry) PMID:10978843
- Eya1 (EYA transcriptional coactivator and phosphatase 1): (TS17, RNA in situ) PMID:9006082
- Isl1: (TS15, knock-in reporter) PMID:23906961; (TS17, knock-in reporter) PMID:23906961; 2 more
- Lrig1: (TS17, RNA in situ) PMID:18848646
- Gad1: (TS15, RNA in situ) PMID:11178105
- Zeb2: (TS13, RNA in situ) PMID:12522767
- Dlx2: (TS13, RNA in situ) PMID:7893603; (TS15, RNA in situ) PMID:9671575; 1 more
- Foxc2: (TS17, RNA in situ) PMID:33667029; (TS15, RNA in situ) PMID:12413905; 1 more
- Robo1: (TS17, RNA in situ) PMID:11520671; (TS19, RNA in situ) PMID:10433822
- Shh: (TS16, RNA in situ) PMID:23351706
- Hs6st1: (TS15, RNA in situ) PMID:15499561
- Gata3: (TS17, RNA in situ) PMID:22087235
- Pkdcc: (TS15, knock-in reporter) PMID:19465597; (TS15, RNA in situ) PMID:19465597
- Msx2: (TS15, RNA in situ) PMID:10021345
- Mapk3: (TS14, immunohistochemistry) PMID:24650709; (TS15, immunohistochemistry) PMID:26284287
- Rara: (TS17, RNA in situ) PMID:10842077; (TS19, RNA in situ) PMID:10842077; 1 more
- Pou3f4: (TS19, immunohistochemistry) PMID:9667433; (TS17, RNA in situ) PMID:9667433
- Ifitm3: (TS14, immunohistochemistry) PMID:23639725
- Shisa2 (shisa family member 2): (TS14, RNA in situ) PMID:17481602
- Hes1: (TS13, immunohistochemistry) PMID:20122914
- Dusp9: (TS15, RNA in situ) PMID:18058922; (TS17, RNA in situ) PMID:18058922
- Tubg1: (TS17, immunohistochemistry) PMID:23351706
- Slc25a13: (TS17, RNA in situ) PMID:10610724
- Crabp2 (cellular retinoic acid binding protein II): (TS15, RNA in situ) PMID:1333403
- Amigo1: (TS17, RNA in situ) PMID:18848646
- Ret (ret proto-oncogene): (TS15, RNA in situ) PMID:8306871
- Hes6: (TS19, RNA in situ) PMID:11044617
- Tgfb2: (TS16, RNA in situ) PMID:7485998
- Nrp2: (TS14, RNA in situ) PMID:17443771
- Arl13b: (TS17, immunohistochemistry) PMID:23351706
- Fn1: (TS15, RNA in situ) PMID:20807571
- Fbln1: (TS17, immunohistochemistry) PMID:18538758; (TS15, immunohistochemistry) PMID:18538758
- Hdnr: (TS18, RNA in situ) PMID:31422919
- Sulf2: (TS19, knock-in reporter) PMID:17593974; (TS17, knock-in reporter) PMID:17593974
- Parm1: (TS19, RNA in situ) PMID:22766399
- Mmp14: (TS18, RNA in situ) PMID:8743942
- Tubg2: (TS17, immunohistochemistry) PMID:23351706
- Gli1 (GLI-Kruppel family member GLI1): (TS16, RNA in situ) PMID:23351706
- Smyd1: (TS15, RT-PCR) PMID:25336743
- Slit1: (TS14, RNA in situ) PMID:20941780
- Tes: (TS17, RNA in situ) PMID:14516664
- Notch2: (TS15, knock-in reporter) PMID:18330927
- Dlx3: (TS15, RNA in situ) PMID:12648486
- Vasn: (TS17, knock-in reporter) PMID:22426063
- Dusp7: (TS15, RNA in situ) PMID:18058922; (TS16, RNA in situ) PMID:18058922
- Dlx6 (distal-less homeobox 6): (TS14, RNA in situ) PMID:7907794
- Lims2: (TS15, RT-PCR) PMID:25336743
- Ufd1: (TS17, RNA in situ) PMID:10024240
- Fzd7: (TS19, RNA in situ) PMID:18364260
- Snai1: (TS15, RNA in situ) PMID:1483390; (TS15, RNA in situ) PMID:10655586
- Bmp4: (TS15, RT-PCR) PMID:26284287
- Lrfn1: (TS17, RNA in situ) PMID:18848646
- Sf3b4: (TS15, RNA in situ) PMID:31900962; (TS17, RNA in situ) PMID:31900962
- Dact1: (TS17, RNA in situ) PMID:16881060
- Dact3: (TS17, RNA in situ) PMID:16881060; (TS14, RNA in situ) PMID:16881060
- Pxdn: (TS17, RNA in situ) PMID:18848646
- Elk3 (ETS transcription factor ELK3): (TS15, RNA in situ) PMID:11287193
- Septin9: (TS15, RNA in situ) PMID:12039034
- Preb (prolactin regulatory element binding): (TS17, RNA in situ) PMID:10704286
- Hic1: (TS19, RNA in situ) PMID:10072440
- Rfx5: (TS15, RNA in situ) PMID:18023262
- Hs6st2: (TS15, RNA in situ) PMID:15499561
- Tgfbi: (TS16, RNA in situ) PMID:15907457
- Foxp1: (TS19, RNA in situ) PMID:26969076
- Gata4: (TS13, RNA in situ) PMID:8045339
- Eya3: (TS15, RNA in situ) PMID:9006082; (TS17, RNA in situ) PMID:9006082
- Nkx2-5: (TS15, immunohistochemistry) PMID:21931855
- Bgn: (TS15, RNA in situ) PMID:12799472
- Postn (periostin, osteoblast specific factor): (TS15, immunohistochemistry) PMID:15042709

Further genes annotated to more specific terms (175):
Smo, Adamts9, Sox7, Pitrm1, Set, Ess2, Fzd4, Kctd11, Osr2, Snai2, Alx4, Dlx1, Crk, Foxf2, Gal, Foxo1, Mecom, Myog, Kitl, Nkx3-2, Plpp3, P2rx3, Shox2, Vgll2, Fgfr1,
Dkk2, Erbb3, Il17rd, Alx3, Mid2, Satb2, Gbx2, Zfp503, Itm2a, Prickle1, Sox10, Hoxa3, Nucleolin, Cracd, Ptprc, Ephb4, Tlx1, Prox1, Ephb3, Inhba, Maf, Larp1, Pitx1, Cd248, Meox1,
Crkl, Sema3a, Sall3, Prrx1, Hoxa2, Daam2, Efemp1, Erg, Igsf8, Lmo4, Smad5, Hsp90aa1, Mid1, Mki67, Daam1, Mylpf, Nnat, Spry1, Gsc, Grk2, Hand1, Stra6, Itgb5, Plagl1, Tbx2,
Sorbs1, Cdkn1a, Sall1, Crabp1, Hoxb3, Islr2, Hacd1, Tcf12, Efna1, Mta1, Pkd1, Smarcad1, Traf4, Edn1, Dnaja1, Hspa8, Gli3, Gli2, Barx1, Axin2, Rhob, Pbx3, Dkk3, Tor1aip2, Sox6,
Plod2, Lbx1, Trim71, Six2, Gja1, Htr2a, Inka1, Pcdh19, Prdm16, Fgfrl1, Bmpr2, Tshz1, Nav2, Vezf1, Cxcr4, Dlx4, Yap1, Timeless, Tcf21, Nog, Ece1, Cyp26c1, Fzd2, Sema3f, Tfap2c,
Rbm24, Pou4f1, Sox17, Lef1, Col3a1, Slc19a1, Enah, Sox5, Tmsb10, Lrrfip2, Sox11, Islr, Cux2, Cxcl12, Osr1, Cdh11, Numa1, Itgb1, Sox18, Ets1, Smad9, Foxd1, Sox12, Six1, Tbx22,
Slain2, Egf, Spry2, Cdh6, Arhgap31, Mdm2, Magel2, Bmp2, Sulf1, Myf5, Myh6, Prdm1, Notch1, Sox13, Hmx1, Htr2b, Hgf, Cyp26a1, Bcl11b, Sox4, Prrx2, Hoxa1, Msx1, Lrrn1, Msc
